Organism: Homo sapiens
Source: Harmonizome dataset GO Biological Process Annotations 2015
Set type: biological process

Genes (44):
SOCS6, CCL2, STAT4, IFNL2, IFNAR2, SOCS2, GH2, CLCF1, STAT5A, MAPK3, STAT1, IRS1, SOCS1, STAT3, NMI, GHR, FGFR3, JAK3, PTPN6, JAK2, LYN, PTPN1, PIAS1, GH1, CSH1,
PKD2, CCR2, IRS2, IFNL3, STAT2, PRLR, CISH, IFNAR1, IL31RA, SOCS3, CTR9, MAPK1, PKD1, IFNL1, STAT5B, PRL, ADAM17, STAMBP, SOCS5

Set: jak-stat cascade
Any process in which STAT proteins (Signal Transducers and Activators of Transcription) and JAK (Janus Activated Kinase) proteins convey a signal to trigger a change in the activity or state of a cell. The JAK-STAT cascade begins with activation of STAT proteins by members of the JAK family of tyrosine kinases, proceeds through dimerization and subsequent nuclear translocation of STAT proteins, and ends with regulation of target gene expression by STAT proteins. (Gene Ontology, GO_0007259)
Link: http://amigo.geneontology.org/amigo/term/GO:0007259
